# hsa-miR-6789-5p

Organism: Homo sapiens
Source: DIANA-TarBase v9

Targets supported by qCLASH (1):
- MT-ND1 (mitochondrially encoded NADH dehydrogenase 1)
